Yersinia enterocolitica: curated Gene Ontology annotations
Source: UniProt-GOA
Evidence codes: EXP inferred from experiment; IDA direct assay; IMP mutant phenotype; IPI physical interaction; ISS sequence or structural similarity

UDP-galactosyltransferase activity (molecular function, GO:0035250)
- wbcN (WbcN protein): enables, IMP PMID:20595390

acetylgalactosaminyltransferase activity (molecular function, GO:0008376)
- wbcM (WbcM protein): enables, IMP PMID:20595390

arsenate reductase (glutaredoxin) activity (molecular function, GO:0008794)
- arsC (Arsenate reductase): enables, ISS

carbon-oxygen lyase activity (molecular function, GO:0016835)
- irp9 (Chorismate-utilising enzyme C-terminal domain-containing protein): enables, IDA PMID:16030197; enables, IDA PMID:16434053

collagen binding (molecular function, GO:0005518)
- yadA (Adhesin YadA): enables, IDA PMID:22155776

deaminated glutathione amidase activity (molecular function, GO:0110050)
- nit1 (Deaminated glutathione amidase): enables, EXP PMID:28373563

glucose-1-phosphate thymidylyltransferase activity (molecular function, GO:0008879)
- rmlA (Glucose-1-phosphate thymidylyltransferase): enables, ISS

identical protein binding (molecular function, GO:0042802)
- sctC (Type 3 secretion system secretin): enables, IPI with UniProtKB:Q01244 PMID:24207124
- pspC (Phage shock protein PspC N-terminal domain-containing protein): enables, IPI with UniProtKB:Q9F4H2 PMID:21856846; enables, IPI with UniProtKB:Q9F4H2 PMID:23024349

isochorismate synthase activity (molecular function, GO:0008909)
- irp9: enables, IDA PMID:16030197; enables, IDA PMID:16434053

lipopolysaccharide glucosyltransferase II activity (molecular function, GO:0047270)
- wbcK (Glycosyltransferase 2-like domain-containing protein): enables, IMP PMID:20595390

magnesium ion binding (molecular function, GO:0000287)
- irp9: enables, IDA PMID:16434053; enables, IDA PMID:16030197

omega-amidase activity (molecular function, GO:0050152)
- yafV (Omega-amidase YafV): enables, EXP PMID:28373563

protein binding (molecular function, GO:0005515)
- yscO (YscO): enables, IPI with UniProtKB:Q56844 PMID:18452514
- yopO (Protein kinase domain-containing protein): enables, IPI with UniProtKB:G3CKA6 PMID:25664724
- yscH (Type 3 secretion system regulator YopR): enables, IPI with UniProtKB:P40290 PMID:17050689
- sctL (Type 3 secretion system stator protein): enables, IPI with UniProtKB:Q56844 PMID:18452514
- yscK (Yop proteins translocation protein K): enables, IPI with UniProtKB:Q56844 PMID:18452514
- pspC: enables, IPI with UniProtKB:Q9F4H3 PMID:16468999; enables, IPI with UniProtKB:Q9F4H3 PMID:21856846; enables, IPI with UniProtKB:Q9F4H3 PMID:23024349
- pspA (Phage shock protein A): enables, IPI with UniProtKB:Q9F4H2 PMID:23024349
- sctN (Type 3 secretion system ATPase): enables, IPI with UniProtKB:Q01249 PMID:17050689

protein secretion by the type V secretion system (biological process, GO:0046819)
- yadA: involved in, IMP PMID:22155776

siderophore biosynthetic process (biological process, GO:0019290)
- irp9: involved in, IMP PMID:12949119

symbiont-mediated suppression of host complement activation (biological process, GO:0042784)
- ail (Attachment invasion locus protein): involved in, EXP PMID:21969002

cell outer membrane (cellular component, GO:0009279)
- sctC: located in, EXP PMID:9427408; located in, EXP PMID:24207124; located in, EXP PMID:15292137
- yadA: located in, IDA PMID:22155776; located in, EXP PMID:12813066
- yscW (Type 3 secretion system pilotin): located in, EXP PMID:15292137

cell surface (cellular component, GO:0009986)
- sctF (Type 3 secretion system needle filament protein): located in, EXP PMID:11287645
- yadA: located in, IDA PMID:22155776; located in, EXP PMID:12813066

cytoplasm (cellular component, GO:0005737)
- yscG (Type 3 secretion system chaperone YscG): located in, ISS
- fes (Iron(III) enterobactin esterase): located in, ISS
- yscE (Type 3 secretion system chaperone YscE): located in, ISS
- sctN: located in, EXP PMID:16672607

cytoplasmic side of plasma membrane (cellular component, GO:0009898)
- pspC: part of, IDA PMID:23024349

extracellular region (cellular component, GO:0005576)
- sctB (Type 3 secretion system translocon protein SctB): located in, EXP PMID:10209737
- sctF: located in, EXP PMID:11287645
- yscH: located in, EXP PMID:10209737; located in, EXP PMID:17050689; located in, EXP PMID:18976277
- sctE (Type 3 secretion system translocon protein SctE): located in, EXP PMID:10209737

host cell membrane (cellular component, GO:0033644)
- sctB: located in, EXP PMID:22001511; located in, EXP PMID:10476031
- sctE: located in, EXP PMID:10476031; located in, EXP PMID:22001511
